Phenotype: abnormal first pharyngeal arch artery morphology
Species: Mus musculus
Database: Mouse Genome Informatics, Mammalian Phenotype annotations of single-gene genotypes
Description: any structural anomaly of the vessels formed within the first pair of branchial arches in embryogenesis
Identifier: MP:0010355
Synonyms: abnormal first aortic arch morphology; abnormal first branchial arch artery morphology; abnormal first PAA
Parent terms: is a abnormal pharyngeal arch artery morphology; is a abnormal first pharyngeal arch morphology

Genes whose perturbation gives this phenotype (6):
- Ccm2 (cerebral cavernous malformation 2): Ccm2<Gt(RRG051)Byg>/Ccm2<Gt(RRG051)Byg> PMID:19151728
- Gata3 (GATA binding protein 3): Gata3<tm1Gsv>/Gata3<tm1Gsv> PMID:18955134
- Hand2 (heart and neural crest derivatives expressed 2): Hand2<tm1Dsr>/Hand2<tm1Dsr> PMID:9171826
- Kat7 (K(lysine) acetyltransferase 7): Kat7<tm1.2Avo>/Kat7<tm1.2Avo> PMID:21149574
- Nrp1 (neuropilin 1): Nrp1<tm1Hfu>/Nrp1<tm1Hfu> PMID:10518505
- Pax9 (paired box 9): Pax9<tm1Rbal>/Pax9<tm1Rbal> PMID:34615475
